GO Biological Process 2026
Organism: Homo sapiens
Source: Enrichr
Each entry lists genes annotated to a Gene Ontology biological process.

## Interleukin-18-mediated Signaling Pathway (GO:0035655)
Genes: AKT1, IL18, IL18R1, IL18RAP, PDGFB, PIK3R1

## Interleukin-2-mediated Signaling Pathway (GO:0038110)
Genes: IL2, IL2RA, IL2RB, IL2RG, JAK1, JAK3, STAT3, STAT5A

## Interleukin-23-mediated Signaling Pathway (GO:0038155)
Genes: IL12B, IL12RB1, IL23A, IL23R, JAK2, P4HB, STAT3, TYK2

## Regulation of T Cell Anergy (GO:0002667)
Genes: CLC, FOXP3, HLA-B, LILRB4, NR5A2

## Interleukin-33-mediated Signaling Pathway (GO:0038172)
Genes: IL1RAP, IL33R, IL33, IRAK1, IRAK4, MAP3K7, MYD88, TRAF6

## Interleukin-4-mediated Signaling Pathway (GO:0035771)
Genes: IL13RA1, IL2RG, IL4, IL4R, JAK1, JAK3, STAT5A, STAT6

## Interleukin-5-mediated Signaling Pathway (GO:0038043)
Genes: CSF2RB, IL5, IL5RA, JAK1, JAK2, LYN, STAT5A, TYK2

## Interleukin-7-mediated Signaling Pathway (GO:0038111)
Genes: IL2RG, IL7, IL7R, JAK1, JAK3, STAT1, STAT5A, TSLP

## Interleukin-9-mediated Signaling Pathway (GO:0038113)
Genes: IL2RG, IL9, IL9R, JAK1, JAK3, STAT1, STAT3, STAT5A

## Intermediate Filament Bundle Assembly (GO:0045110)
Genes: BBLN, EPPK1, KRT14, NEFH, NEFL, NEFM, PKP1, PKP2

## Intermembrane Phospholipid Transfer (GO:0120010)
Genes: NME4, OSBPL5, OSBPL6, OSBPL8, STARD7, VAT1

## Internal Peptidyl-Lysine Acetylation (GO:0018393)
Genes: ATAT1, BAG6, EP300, KAT2A, KAT2B, KAT7, NAT8

## Internal Protein Amino Acid Acetylation (GO:0006475)
Genes: BAG6, EP300, HAT1, KAT2A, KAT2B, KAT7

## Axonemal Central Apparatus Assembly (GO:1904158)
Genes: CFAP91, DNAJB13, HYDIN, RSPH9, SPAG17, SPEF1

## Intestinal Epithelial Cell Differentiation (GO:0060575)
Genes: CDX2, GATA4, GATA5, GATA6, IL6ST, NPY, PYY, SRC

## Intestinal Stem Cell Homeostasis (GO:0036335)
Genes: LPCAT3, NOD2, PLA2G2A, TMEM63B, ZNHIT1

## Intracellular Distribution of Mitochondria (GO:0048312)
Genes: ARMC1, CLUH, DNM1L, LRRK2, MAPT

## Intracellular Glutamate Homeostasis (GO:0090461)
Genes: GLS, KCTD7, NAGS, NR1H4, SLC1A2, SLC1A4, SLC1A5

## L-histidine Transmembrane Transport (GO:0089709)
Genes: SLC25A29, SLC38A3, SLC38A5, SLC66A1, SLC7A1

## Intracellular mRNA Localization (GO:0008298)
Genes: BICD1, MEX3D, QKI, STAU1, STAU2, ZNF385A

## Intracellular Manganese Ion Homeostasis (GO:0030026)
Genes: ATP2C1, SLC11A1, SLC11A2, SLC30A10, SLC39A8

## Intracellular Oxygen Homeostasis (GO:0032364)
Genes: ALAS2, CIAO3, EGLN1, EPAS1, HIF1A, HIF3A, SOD2, WNT7B

## Membrane Tubulation (GO:0097749)
Genes: CIBAR1, CORO1C, DNM2, OPA1, SH3GL2, SNX1, SNX5, TMCC1

## Intracellular Water Homeostasis (GO:0009992)
Genes: AQP1, AQP11, AQP12A, AQP12B, AQP4, CLN3, SCT, SCTR

## Intraciliary Transport Involved in Cilium Assembly (GO:0035735)
Genes: CEP131, DYNC2LI1, IFT56, IFT74, IFT81, PCM1, SSX2IP

## Response to Cocaine (GO:0042220)
Genes: CHRNB2, CRHBP, DRD2, DRD3, DRD4, TGM2

## Iodide Transport (GO:0015705)
Genes: ANO1, SLC26A4, SLC26A7, SLC5A5, SLC5A6, SLC5A8

## Positive Regulation of the Force of Heart Contraction (GO:0098735)
Genes: MYL2, NOS1, RYR2, SLC8A1, SLC9A1

## Iron Import Into Cell (GO:0033212)
Genes: CYBRD1, SLC11A2, SLC39A14, SLC39A8, TFR2

## Isoleucine Metabolic Process (GO:0006549)
Genes: ACADSB, ACAT1, BCAT1, BCAT2, HACL2, HSD17B10

## Isopentenyl Diphosphate Biosynthetic Process (GO:0009240)
Genes: IDI1, IDI2, MVD, MVK, PMVK

## Regulation of Hyaluronan Biosynthetic Process (GO:1900125)
Genes: AP2A1, CLTC, EGF, NFKB1, PDGFB, TGFB1

## Keratinocyte Proliferation (GO:0043616)
Genes: CDH13, CFAP100, EREG, FERMT1, KLK8, KRT2, SDR16C5, WNT16

## Positive Regulation of Dopamine Receptor Signaling Pathway (GO:0060161)
Genes: CAV2, DRD3, LRRK2, PRMT5, VPS35

## Ketone Body Biosynthetic Process (GO:0046951)
Genes: AACS, ACSS3, HMGCL, HMGCLL1, HMGCS2

## Ketone Catabolic Process (GO:0042182)
Genes: CYP4F11, CYP4F12, CYP4F2, CYP4F3, CYP4F8, GATD1, HSD17B6, NQO2

## Kidney Epithelium Development (GO:0072073)
Genes: FGF1, KANK2, OSR1, PAX2, PAX8, SALL1, WNT7B, WT1

## Kidney Mesenchyme Development (GO:0072074)
Genes: BASP1, OSR1, PAX2, PKD2, SIX1, SIX2, SIX4, WT1

## L-alanine Transmembrane Transport (GO:1904557)
Genes: SLC1A4, SLC38A4, SLC38A5, SLC3A2, SLC7A8

## L-alanine Transport (GO:0015808)
Genes: SFXN1, SLC1A4, SLC36A1, SLC36A2, SLC36A3, SLC36A4, SLC38A3, SLC38A5

